ADAMTSL4 (Homo sapiens): relations recorded in curated interaction databases

ADAMTSL4 interacts with ACTR1A (HPRD) [PMID 16189514]; ADAM12 (IntAct/BioGRID) [PMID 32296183]; ADAMTSL5 (IntAct/BioGRID) [PMID 25416956]; AKT1 (IntAct) [PMID 32814053]; ALPP (IntAct/BioGRID) [PMID 32296183]; AMMECR1 (IntAct/BioGRID) [PMID 25416956, 26871637, 31515488]; APOL6 (IntAct/BioGRID) [PMID 25416956, 32296183]; AQP1 (IntAct/BioGRID) [PMID 19060904, 30886144]; ARNT2 (BioGRID) [PMID 24722188]; ASPSCR1 (IntAct/BioGRID) [PMID 25416956]; ATG9A (IntAct/BioGRID) [PMID 32296183]; ATXN3 (IntAct) [PMID 32814053]; BAG4 (IntAct/BioGRID) [PMID 32296183]; BANF2 (IntAct/BioGRID) [PMID 32296183]; BDNF (IntAct) [PMID 32814053]; BOLA2 (BioGRID) [PMID 32296183]; BOLA2B (BioGRID) [PMID 32296183]; BRME1 (IntAct/BioGRID) [PMID 32296183]; CASP6 (IntAct) [PMID 32814053]; CATSPER1 (IntAct/BioGRID/HPRD) [PMID 16189514, 32296183]; CBX3 (IntAct/BioGRID) [PMID 32296183]; CCDC26 (BioGRID) [PMID 25416956]; CCK (IntAct) [PMID 32814053]; CEBPZ (HPRD) [PMID 16189514]; CFAP206 (IntAct/BioGRID) [PMID 25416956, 32296183].
ADAMTSL4 interacts with CFP (IntAct) [PMID 31515488]; CHCHD2 (IntAct/BioGRID) [PMID 25416956]; CHERP (IntAct/BioGRID) [PMID 32296183]; CHIC2 (IntAct/BioGRID) [PMID 32296183]; CHRD (IntAct/BioGRID) [PMID 32296183]; CHRNA4 (IntAct) [PMID 32814053]; CHRNG (IntAct/BioGRID) [PMID 25910212]; CLEC18A (IntAct/BioGRID) [PMID 25416956]; COL8A1 (IntAct/BioGRID) [PMID 19060904]; CPNE7 (IntAct/BioGRID) [PMID 25416956, 32296183]; CREB5 (IntAct/BioGRID) [PMID 25416956, 32296183]; CRYAB (IntAct) [PMID 32814053]; CST2 (IntAct/BioGRID) [PMID 25416956]; CTSB (IntAct/HPRD) [PMID 16364318]; CXCL16 (BioGRID) [PMID 25416956]; CYP2S1 (IntAct/BioGRID) [PMID 21516116, 25416956, 31515488]; CYSRT1 (IntAct/BioGRID) [PMID 32296183]; DBF4B (IntAct) [PMID 31515488]; DGCR6 (BioGRID) [PMID 24722188]; DGCR6L (IntAct/BioGRID) [PMID 32296183]; DIP2A (IntAct/BioGRID) [PMID 25416956]; DISP1 (IntAct) [PMID 31515488]; DLK2 (IntAct/BioGRID/HPRD) [PMID 16189514]; DMWD (IntAct) [PMID 32814053]; DNPEP (IntAct/BioGRID/HPRD) [PMID 16189514].
ADAMTSL4 interacts with DSCR8 (IntAct) [PMID 25416956]; EFEMP2 (IntAct/BioGRID) [PMID 32296183]; EIF4E2 (IntAct/BioGRID) [PMID 25416956]; EPDR1 (IntAct/BioGRID) [PMID 32296183]; ERCC3 (IntAct/BioGRID) [PMID 32296183]; EXOSC1 (IntAct) [PMID 31515488]; EXOSC5 (IntAct/BioGRID) [PMID 32296183]; FAH (IntAct/BioGRID) [PMID 25416956]; FAM124B (IntAct/BioGRID) [PMID 25416956]; FARS2 (IntAct/BioGRID) [PMID 25416956]; FBLN1 (BioGRID) [PMID 21988832]; FBXL9P (BioGRID) [PMID 25416956]; FBXO17 (IntAct/BioGRID) [PMID 32296183]; FBXO6 (BioGRID) [PMID 22268729]; FBXW5 (IntAct/BioGRID) [PMID 25416956, 32296183]; FGFR3 (IntAct) [PMID 32814053]; FHL3 (IntAct/BioGRID/HPRD) [PMID 16189514]; FKBP1B (IntAct/BioGRID) [PMID 25416956]; FLNA (IntAct/BioGRID) [PMID 25416956, 32814053]; FOS (IntAct) [PMID 32814053]; FRS3 (IntAct/BioGRID) [PMID 25416956]; FXR1 (IntAct/BioGRID) [PMID 21653829]; GAPDH (IntAct) [PMID 32814053]; GATA2 (IntAct/BioGRID) [PMID 25416956]; GATM (IntAct) [PMID 32814053].
ADAMTSL4 interacts with GIP (IntAct/BioGRID) [PMID 25416956]; GLRX3 (IntAct/BioGRID) [PMID 16189514]; GLYCTK (IntAct/BioGRID) [PMID 32296183]; GMCL2 (IntAct/BioGRID) [PMID 25416956]; GNE (IntAct/BioGRID) [PMID 25416956, 32296183]; GNG13 (IntAct/BioGRID) [PMID 32296183]; GNMT (IntAct/BioGRID) [PMID 25416956]; GOLGA8DP (IntAct) [PMID 25416956]; GOLGA8EP (BioGRID) [PMID 25416956]; GRB2 (IntAct) [PMID 32814053]; GRIN2C (IntAct) [PMID 32814053]; GRN (IntAct) [PMID 32814053]; GSN (IntAct) [PMID 32814053]; GSTP1 (IntAct/BioGRID) [PMID 32296183]; GUCD1 (IntAct/BioGRID) [PMID 32296183]; HEXIM2 (IntAct/BioGRID) [PMID 32296183]; HGF (IntAct/BioGRID) [PMID 25416956]; HNRNPLL (BioGRID) [PMID 26871637]; HOXA1 (IntAct/BioGRID) [PMID 25416956, 32296183]; HOXC8 (IntAct/BioGRID) [PMID 32296183]; HSD3B7 (IntAct/BioGRID) [PMID 32296183]; HSP90AA1 (IntAct) [PMID 32814053]; HSPB1 (IntAct) [PMID 32814053]; INS (IntAct/BioGRID) [PMID 32296183]; IP6K1 (IntAct/BioGRID) [PMID 32296183].
ADAMTSL4 interacts with ITGB2 (IntAct/BioGRID) [PMID 32296183]; ITGB4 (IntAct/BioGRID) [PMID 32296183]; JOSD1 (IntAct/BioGRID) [PMID 32296183]; KCTD7 (IntAct/BioGRID) [PMID 32296183]; KCTD9 (IntAct/BioGRID) [PMID 32296183]; KIF14 (BioGRID) [PMID 31586073]; KIF1A (IntAct/BioGRID) [PMID 24722188]; KIF1B (IntAct) [PMID 32814053]; KIF20A (BioGRID) [PMID 31586073]; KLHL38 (IntAct/BioGRID) [PMID 32296183]; KRTAP1-1 (IntAct/BioGRID) [PMID 32296183]; KRTAP1-5 (IntAct/BioGRID) [PMID 32296183]; KRTAP10-1 (BioGRID) [PMID 25416956, 32296183]; KRTAP10-11 (IntAct/BioGRID) [PMID 25416956]; KRTAP10-3 (BioGRID) [PMID 25416956]; KRTAP10-5 (IntAct/BioGRID) [PMID 25416956, 32296183]; KRTAP10-8 (IntAct/BioGRID) [PMID 25416956, 32296183]; KRTAP10-9 (IntAct/BioGRID) [PMID 25416956, 32296183]; KRTAP12-3 (IntAct/BioGRID) [PMID 32296183]; KRTAP19-2 (IntAct/BioGRID) [PMID 32296183]; KRTAP21-2 (IntAct/BioGRID) [PMID 32296183]; KRTAP4-11 (IntAct/BioGRID) [PMID 25416956, 32296183]; KRTAP4-12 (IntAct/BioGRID/HPRD) [PMID 16189514, 25416956]; KRTAP4-2 (IntAct/BioGRID) [PMID 25416956, 32296183]; KRTAP4-4 (IntAct/BioGRID) [PMID 32296183].
ADAMTSL4 interacts with KRTAP5-2 (IntAct/BioGRID) [PMID 32296183]; KRTAP5-3 (IntAct/BioGRID) [PMID 32296183]; KRTAP5-4 (IntAct/BioGRID) [PMID 32296183]; KRTAP5-6 (IntAct/BioGRID) [PMID 25416956]; KRTAP5-7 (IntAct/BioGRID) [PMID 32296183]; KRTAP5-9 (IntAct/BioGRID) [PMID 25416956, 32296183]; KRTAP6-2 (IntAct/BioGRID) [PMID 32296183]; KRTAP6-3 (BioGRID) [PMID 32296183]; KRTAP9-2 (IntAct/BioGRID) [PMID 25416956, 32296183]; KRTAP9-3 (IntAct/BioGRID) [PMID 32296183]; KRTAP9-4 (IntAct/BioGRID) [PMID 25416956]; LAMP2 (IntAct) [PMID 32814053]; LCE1A (IntAct/BioGRID) [PMID 32296183]; LCE1B (IntAct/BioGRID) [PMID 25416956, 32296183]; LCE1C (IntAct/BioGRID) [PMID 32296183]; LCE1F (IntAct/BioGRID) [PMID 32296183]; LCE2A (IntAct/BioGRID) [PMID 32296183]; LCE2B (IntAct/BioGRID) [PMID 32296183]; LCE2C (IntAct/BioGRID) [PMID 32296183]; LCE2D (IntAct/BioGRID) [PMID 25416956, 32296183]; LCE3A (IntAct/BioGRID) [PMID 32296183]; LCE3C (IntAct/BioGRID) [PMID 25416956, 32296183]; LCE3D (IntAct/BioGRID) [PMID 32296183]; LCE3E (IntAct/BioGRID) [PMID 25416956, 32296183]; LCE4A (IntAct/BioGRID) [PMID 25416956, 32296183].
ADAMTSL4 interacts with LGALS14 (IntAct/BioGRID) [PMID 25416956]; LHX4 (BioGRID) [PMID 26871637]; LINC00671 (BioGRID) [PMID 25416956]; LMO1 (IntAct/BioGRID) [PMID 25416956]; LMO2 (IntAct/BioGRID) [PMID 25416956, 32296183]; LMO4 (IntAct/BioGRID) [PMID 32296183]; LNX1 (IntAct/BioGRID) [PMID 32296183]; LONRF1 (IntAct/BioGRID) [PMID 25416956, 32296183]; LOX (IntAct) [PMID 29758265]; LRFN4 (IntAct/BioGRID) [PMID 32296183]; MAGOHB (IntAct/BioGRID) [PMID 32296183]; MAPKBP1 (IntAct/BioGRID) [PMID 25416956, 32296183]; MGAT5B (BioGRID) [PMID 32296183]; MID2 (IntAct/BioGRID) [PMID 25416956, 32296183]; MIIP (IntAct) [PMID 31515488]; MKRN3 (IntAct/BioGRID) [PMID 32296183]; MORN3 (IntAct/BioGRID) [PMID 25416956]; MVP (BioGRID) [PMID 24722188]; MYLIP (IntAct/BioGRID) [PMID 32296183]; MYO15B (BioGRID) [PMID 32296183]; NATD1 (IntAct/BioGRID) [PMID 21516116, 25416956, 32296183]; NBPF19 (BioGRID) [PMID 32296183]; NEK8 (IntAct/BioGRID) [PMID 32296183]; NFKBID (IntAct/BioGRID) [PMID 32296183]; NMUR2 (IntAct/BioGRID) [PMID 25416956].
ADAMTSL4 interacts with NOTCH2NLA (BioGRID) [PMID 32296183]; NOTCH2NLC (IntAct) [PMID 32296183]; NR4A3 (IntAct/BioGRID) [PMID 32296183]; NTAQ1 (IntAct/BioGRID) [PMID 32296183]; NTF4 (IntAct/BioGRID) [PMID 25416956]; NTN4 (IntAct/BioGRID) [PMID 16189514]; NUFIP2 (IntAct/BioGRID) [PMID 32296183]; OLFM3 (IntAct/BioGRID) [PMID 25416956]; OTX1 (IntAct/BioGRID) [PMID 21516116, 32296183]; PCSK5 (IntAct/BioGRID) [PMID 32296183]; PID1 (IntAct/BioGRID) [PMID 25416956]; PIN1 (IntAct/BioGRID) [PMID 25416956]; PKN1 (IntAct/BioGRID) [PMID 32296183]; PLSCR1 (IntAct/BioGRID/HPRD) [PMID 16189514]; PLSCR4 (IntAct/BioGRID) [PMID 32296183]; POLD1 (IntAct/BioGRID) [PMID 32296183]; POLR1C (IntAct/BioGRID) [PMID 32296183]; POU4F2 (IntAct/BioGRID) [PMID 32296183]; PRKAB2 (IntAct/BioGRID) [PMID 24722188, 32296183]; PRR19 (IntAct/BioGRID) [PMID 32296183]; PTGER3 (IntAct/BioGRID) [PMID 25416956]; PTPMT1 (IntAct/BioGRID) [PMID 32296183]; QPRT (IntAct/BioGRID) [PMID 32296183]; R3HDM2 (IntAct/BioGRID) [PMID 32296183]; RAB2B (IntAct/BioGRID) [PMID 25416956].
ADAMTSL4 interacts with RAN (IntAct) [PMID 32814053]; RCHY1 (IntAct/BioGRID) [PMID 25416956]; RGL2 (IntAct/BioGRID) [PMID 32296183]; RHOJ (IntAct/BioGRID) [PMID 25416956]; RNF11 (IntAct) [PMID 32814053]; RNF31 (BioGRID) [PMID 27545878]; RPS19BP1 (IntAct/BioGRID) [PMID 32296183]; RUNX1T1 (IntAct/BioGRID) [PMID 32296183]; SALL2 (IntAct/BioGRID) [PMID 19060904]; SCNM1 (IntAct/BioGRID) [PMID 32296183]; SHFL (IntAct/BioGRID) [PMID 25416956, 32296183]; SLC13A5 (IntAct/BioGRID) [PMID 32296183]; SLC23A1 (IntAct/BioGRID) [PMID 25416956]; SLC6A20 (IntAct/BioGRID) [PMID 25416956]; SLIT1 (IntAct/BioGRID) [PMID 32296183]; SMARCC1 (IntAct/BioGRID) [PMID 25416956, 32296183]; SMPDL3A (BioGRID) [PMID 25416956]; SORBS3 (IntAct/BioGRID/HPRD) [PMID 16189514]; SPATA8 (IntAct/BioGRID) [PMID 25416956]; SPINK2 (IntAct/BioGRID) [PMID 25416956]; SPRED1 (IntAct) [PMID 32814053]; SPRY1 (IntAct/BioGRID) [PMID 32296183]; SPRY2 (IntAct/BioGRID/HPRD) [PMID 16189514]; STK16 (IntAct/BioGRID/HPRD) [PMID 16189514, 19060904, 32296183]; SUSD6 (IntAct/BioGRID) [PMID 25416956].
ADAMTSL4 interacts with TAPBPL (BioGRID) [PMID 25416956]; TCEA2 (IntAct/BioGRID) [PMID 25416956]; TFAP2D (IntAct/BioGRID) [PMID 32296183]; TGFB1 (IntAct/BioGRID) [PMID 32296183]; THAP6 (IntAct/BioGRID) [PMID 32296183]; TMEM150A (IntAct/BioGRID) [PMID 25416956]; TMSB4XP6 (BioGRID) [PMID 25416956]; TNK2 (IntAct) [PMID 31515488]; TOP3B (IntAct/BioGRID) [PMID 25416956, 31515488]; TRIM42 (IntAct/BioGRID) [PMID 25416956]; TRIM55 (IntAct/BioGRID) [PMID 31391242]; TRIM63 (IntAct/BioGRID) [PMID 31391242]; TRIP6 (IntAct/BioGRID) [PMID 25416956]; TSSK3 (IntAct/BioGRID) [PMID 25416956]; TUBGCP4 (IntAct/BioGRID) [PMID 19060904]; USP21 (IntAct/BioGRID) [PMID 32296183]; VASN (IntAct/BioGRID) [PMID 32296183]; VCAM1 (IntAct) [PMID 22623428]; VENTX (IntAct/BioGRID) [PMID 32296183]; VWC2 (IntAct/BioGRID) [PMID 32296183]; WFS1 (IntAct) [PMID 32814053]; ZFHX2 (BioGRID) [PMID 32296183]; ZNF330 (IntAct/BioGRID) [PMID 32296183]; ZNF414 (IntAct/BioGRID) [PMID 32296183]; ZNF417 (IntAct/BioGRID) [PMID 25416956, 32296183].
ADAMTSL4 interacts with ZNF587 (IntAct/BioGRID) [PMID 25416956].